Organism: Homo sapiens
Source: Harmonizome dataset PFOCR Pathway Figure Associations 2024
Set type: pathway
Association: protein-pathway associations extracted from figures in published literature
Measurement: association by literature curation

Genes (18):
BRD4, CSF1, CSF1R, EZH2, NDN, NME1, PI16, PTEN, RRP1B, SAP30, SIPA1, TFPI, TGFB1, TGFB3, TGFBR1, TGFBR3, TP53, TXNIP

Gene list: PMC2410042__F2
Diasporin Pathway: a tumor progression-related transcriptional network that predicts breast cancer survival (Pathway Figure Optical Character Recognition, )
Study: PMC2410042
Link: https://pfocr.wikipathways.org/figures/PMC2410042__F2.html
